GO term: N-acylphosphatidylethanolamine-specific phospholipase D activity
Species: Macaca mulatta
Database: Gene Ontology annotations
Description: Catalysis of the reaction: an N-acyl-1,2-diacyl-sn-glycero-3-phosphoethanolamine (NAPE) + H2O = an N-acylethanolamine (NAE) + a 1,2-diacyl-sn-glycero-3-phosphate + H+.
Identifier: GO:0070290
Synonyms: N-acyl-phosphatidylethanolamine-specific phospholipase D activity; NAPE-specific phospholipase D activity
Parent terms: is a D-type glycerophospholipase activity
Aspect: molecular function
Evidence codes: IBA biological aspect of ancestor; IEA electronic annotation

Genes annotated directly (1):
- NAPEPLD (N-acyl phosphatidylethanolamine phospholipase D): enables, IBA; IEA
